Organism: Caenorhabditis elegans
Source: WormEnrichr library GO Biological Process AutoRIF
Set type: genes linked to the term through PubMed papers that mention both

Genes (57):
- lin-1 (ETS domain-containing protein)
- cdk-8 (Cyclin-dependent kinase 8)
- let-60 (Ras protein let-60)
- arf-1 (ADP-ribosylation factor 1-like 2)
- pax-2 (Paired box protein 2 homolog)
- lip-1 (Dual specificity protein phosphatase lip-1)
- daf-2 (Insulin-like receptor subunit beta;Protein kinase domain-containing protein;receptor protein-tyrosine kinase)
- lin-15B (Protein lin-15B)
- cyb-3 (G2/mitotic-specific cyclin-B3)
- sem-5 (Sex muscle abnormal protein 5)
- swsn-4 (SWI/SNF chromatin remodeling complex core catalytic subunit swsn-4)
- lin-45 (Raf homolog serine/threonine-protein kinase)
- cul-4 (Cullin-4)
- eor-1 (C2H2-type domain-containing protein;Zinc finger protein)
- lin-3 (EGF-like domain-containing protein;Protein lin-3)
- lin-29 (C2H2-type domain-containing protein;Zinc finger transcription factor lin-29)
- ark-1 (Ack-related non-receptor tyrosine kinase)
- sur-2 (Mediator of RNA polymerase II transcription subunit 23)
- dpy-22 (Mediator of RNA polymerase II transcription subunit 12)
- lin-12 (lin-12/Notch intracellular domain)
- cog-1 (Homeobox domain-containing protein)
- lin-10 (Protein lin-10)
- lag-2 (Protein lag-2)
- ddb-1 (DNA damage-binding protein 1)
- lin-35 (Retinoblastoma-like protein homolog lin-35)
- cyd-1 (G1/S-specific cyclin-D)
- nath-10 (RNA cytidine acetyltransferase)
- lin-17 (Frizzled-4)
- unc-101 (AP-1 complex subunit mu-1-I;MHD domain-containing protein)
- lin-11 (Protein lin-11)
- smp-1 (Sema domain-containing protein;Semaphorin-1A)
- lin-18 (Inactive tyrosine-protein kinase RYK)
- lig-4 (DNA ligase IV)
- bar-1 (Beta-catenin/armadillo-related protein 1)
- gap-1 (C2 domain-containing protein;GTPase Activating Protein family;Ras GTPase-activating protein gap-1)
- erm-1 (Moesin/ezrin/radixin homolog 1)
- egl-38 (Paired box protein 5 homolog)
- lin-31 (Protein lin-31)
- egl-1 (Programmed cell death activator egl-1)
- vab-23 (C4H2-type domain-containing protein)
- lin-15A (Protein lin-15A)
- let-23 (Receptor tyrosine-protein kinase let-23;receptor protein-tyrosine kinase)
- cic-1 (Cyclin-C)
- lin-36 (Protein lin-36)
- cye-1 (G1/S-specific cyclin-E)
- let-19 (Mediator of RNA polymerase II transcription subunit 13)
- lin-2 (Protein lin-2)
- itr-1 (Inositol 1,4,5-trisphosphate receptor itr-1)
- egl-17 (uncharacterized protein)
- cdt-2 (WD_REPEATS_REGION domain-containing protein)
- cdt-1 (CDT1 Geminin-binding domain-containing protein)
- lin-39 (Homeobox protein lin-39)
- daf-16 (Forkhead box protein O)
- lin-7 (Protein lin-7 homolog)
- sli-1 (E3 ubiquitin-protein ligase CBL)
- agef-1 (SEC7 domain-containing protein)
- mpk-1 (Mitogen-activated protein kinase mpk-1)

Gene list: regulation of epidermal growth factor receptor signaling pathway (GO:0042058)
